microRNA set: response to oxidative stress (GO:0006979)
Species: Arabidopsis thaliana
Database: miEAA, GO Annotations indirect mature

microRNAs (3):
ath-miR398a-3p, ath-miR398c-3p, ath-miR398b-3p
